Regulon: MYB67 binding targets (part 1 of 2)
Species: Arabidopsis thaliana
Database: Plant Cistrome DAP-seq (O'Malley et al. 2016)
Family: MYB
Product: myb domain protein 67
GEO sample: GSM1925468
Assay: DAP-seq on native, methylated leaf genomic DNA
Peaks: 19668
Target rule: peak summit from 1,000 bp upstream to 200 bp downstream of the gene start

Genes with a peak near their start (5331):
AT4G29415, AT2G21990, AT2G24280, AT5G23750, AT4G31360, AT3G09990, AT1G64235, AT3G03560, AT3G06750, CYP716A1, AT5G17795, AT2G44640, TRM20, AT1G31990, AT1G07220, RAB8C, AT3G06142, NS2, AT1G49250, PSL4, PUM14, AT1G70650, FRI, AT3G20270, AT1G77030,
AT3G11620, WRKY18, CLE14, SSP4, MSD1, AT1G29880, AT2G17020, EXO70F1, AT3G22550, AT4G05091, AT5G67340, AT4G32820, AT2G14288, AT2G39630, GLN1.3, AT1G23560, AT5G54990, AT1G64470, AT1G09176, AT2G35450, AT2G32487, RARE1, MMZ1, NS1, AXS2,
AT2G24592, AT5G23170, AT2G26600, WRKY19, AT2G37900, AT4G35030, LCR12, PIP1;5, AT1G12411, AT2G42950, AT1G78400, AT5G27470, AT5G06700, AT3G61723, CUE1, THO5, CSY1, AT1G14518, SUC2, GAUT12, IRX1, AT5G53990, AT3G52550, RLP37, MSRB2,
AT5G39010, AT2G29360, AT5G33421, AT2G38150, AT4G27190, ABCI13, AT4G11730, AT3G05602, AT5G20820, RPS15, AT4G03480, PWD, AT5G65535, ELF4-L1, MEE26, CESA1, PERK11, PnsB5, DRP5A, HSP70, PGR5-LIKE A, BGAL1, AT5G66053, AT5G03100, SWEET14,
AT4G30170, PEN2, RHF1A, AT5G65580, RFC1, AT3G03610, AT2G40435, AT5G54530, AT3G27200, AT5G65300, AT1G35890, AT5G49180, AT5G19485, AT5G45760, AT5G17410, AT3G45710, AT4G38660, AT1G21630, iqd8, AT1G75510, AT5G02740, WLIM1, AT1G48510, AT2G08986, NAGK,
LACS9, emb2191, SPL11, AT2G16760, PP2CA, AT2G41233, AT5G25230, AT4G02820, AT5G51812, GXM2, AT5G08480, AMI1, AT1G76240, AT5G50801, AT2G14860, AT4G03020, VAMP725, AT3G30805, AT1G30016, AT5G06570, AT5G58150, AT4G32960, AT3G31430, KCS10, AT4G38080,
AT5G55440, AT3G18779, AT5G41580, AT3G46080, AT4G39420, AT1G29450, AT1G60010, AMSH2, AT2G01740, AT3G09200, SCO2, WAKL6, AT2G23110, AT1G65907, AT5G45320, PSB27, MYB43, AT1G45231, AT5G38650, AT1G57590, AT2G24560, AT4G22870, AT5G14520, AT5G26717, LYM3,
ABF3, PAS1, PLP8, AT5G62650, AT5G62200, AT4G02420, AT5G13720, AT1G75560, LCR31, G4, KCS5, PMR6, AT3G27270, AT1G74240, AT2G41870, GDH3, AT3G56410, AT3G54366, AT3G07310, GCL2, AT5G55830, AT5G11225, AT1G34220, RTFL19, CR4,
ORP3B, AT1G10280, CLF, AT4G16530, AT2G42690, FTSZ2-2, AT1G23970, CRF7, AT4G29770, P5CS2, FD3, AT5G62576, AT1G49260, AT1G69570, AGP40, AT2G37030, AT2G47310, AT1G10820, AT1G48840, AT3G46240, CYP710A2, AT2G36480, AT4G25707, AT5G16040, MLO11,
AT3G52230, AT1G15180, AT2G36295, AT2G42030, LUL3, AT3G14960, AT2G28410, AT1G16350, NAC069, NIP7;1, ALMT9, AT3G13280, AT1G56400, FKF1, AT5G25585, XRN3, IMS1, AT4G25690, ECT1, MEE47, AGP2, AT1G77746, NAC024, UMAMIT37, RFC3,
AT4G01870, AT5G12970, CUL2, FC1, AT3G60200, AT5G67610, AT3G20390, LCV1, MEI1, OFP14, AT5G39410, NF-YC1, CEL5, AGL66, AT1G72350, AT2G35765, COBL8, AT3G50230, emb1644, SBT5.4, CAT2, AT5G22170, AT3G52765, AT2G36650, PRP40C,
UMAMIT33, AT2G46320, AT4G17080, AT4G22485, AT4G11211, AT4G02450, AT5G40570, AT1G80750, AT5G17040, AT2G22050, AT4G39530, AT2G29600, AT5G38810, DIR1, SYP122, AT2G18162, MYB84, AT1G27670, AT1G01310, AT1G34160, AT5G17847, AT3G02930, HHP1, FSD3, BPM2,
AT1G04840, AT1G20950, AT5G01070, AT1G18735, GRX4, MYR1, SBT1.3, AT2G22805, AT5G59790, AT5G49525, ESC, AT5G44570, AT4G17620, AT5G43570, AT1G07940, ATU2AF35A, AT2G44760, SESA2, AT1G29540, AT3G49790, PIP1A, AT2G03505, PSK4, AT3G11800, AT5G51380,
AT5G20890, AT4G18680, AT3G16010, EXPA17, AT1G12451, AT3G26630, PMT1, AT5G18748, HR3, AT1G30750, HTB2, TBL33, AT3G52670, AT3G16710, TRFL5, AT1G29560, AT1G26160, APT1, PGI1, KCS7, scpl28, AT5G49040, AT3G62640, DUF 10, RXF26,
ECHIA, AT4G25740, AT5G35450, AT5G42200, Toc90, AT5G41460, AT1G79970, AT2G10260, SNOR105, BAG3, AT2G42930, emb2458, TRM3, AT5G40470, CYP71A28, AT5G55320, AT1G16916, AT3G07470, GH9B15, AT1G68080, G6PD6, EXO70B1, AT2G34740, AT4G12710, AT5G55860,
AT3G01325, TUA5, Erv1, SIP4, AT3G12710, SYP21, AT3G49330, AT1G34270, AT5G63195, AT1G80630, AT3G54980, MPK19, AT1G77190, SUVR4, AT4G08800, AT1G30290, MEE56, AT1G78995, AT1G67920, NADP-ME2, CM1, AT5G05670, IQD3, ACLB-2, AT5G26620,
AT5G24650, AT4G02660, AT3G05685, GEA6, AT3G11810, AT3G06670, PTAC5, AT3G24740, PDS1, AT2G26090, WAK4, VPS54, AT5G35735, GSTU20, TOPP4, AT2G45290, AT1G27990, AT1G28280, AT1G51650, ABCB1, AT5G03660, AT4G11290, AT2G33710, AT5G37240, WOX10,
AT4G13820, AT3G57570, AT5G54150, AT3G27630, SAMC1, GILP, AT5G40700, PES1, SDG4, AT4G23930, AT1G03920, AT1G36942, BZR1, AT1G24270, AT2G35580, AT2G39490, AT5G35370, AT4G03827, NSH3, AT1G71170, AT5G65533, AT2G20500, AT3G50123, ESP, AT5G28500,
BCDH BETA1, AT5G15870, AT3G26850, AT5G58370, AT4G26400, AT5G03510, AT1G07885, AT3G19460, AT1G13540, AT4G29630, AT3G44610, AT5G09910, AT1G06470, AT1G71970, ASP5, AT2G38550, CYP82C4, AT4G23390, AT3G26040, DAD2, AT5G08250, SHM4, AT1G05650, AT2G22650, AT5G13920,
AT3G24600, CSI1, AT1G72200, SAB, CYSC1, PLP4, IMD3, AT2G31810, XRCC2, AT2G40116, AT1G32410, WAKL5, BPC6, AT3G21610, AT5G54450, AT2G28440, AT5G02240, AT1G35625, AT4G29700, ORC3, AG, MEF9, AT4G23635, AT4G32350, AT2G42180,
AT2G46915, AT1G27461, FKBP15-1, AT3G17380, LpxD2, AT5G65340, ERF13, AT1G73110, AT2G17525, AT3G11780, NF-YA3, AT2G48121, AT5G38050, KAS III, RHA1B, SHOT1, AT5G61510, IREG2, NAC2, MIR165a, AT1G21780, AT4G18815, CLE25, AT4G21780, AT1G78500,
AT4G36390, SNX2b, LAC2, CKS, AT2G03913, APC8, AT4G14345, AT3G19910, AT1G78560, AT1G21990, AT5G60285, AT5G10660, GDH1, AT1G51745, AT5G12440, SAUL1, AT3G27570, AT5G42440, NIP1, AT2G28430, AT3G15930, AT5G38680, AT3G26922, AT1G55790, AT2G36280,
AT4G02040, AT3G07200, AT2G27340, AT3G11395, AT1G24575, AT5G19930, AT1G46554, pBRP2, IDD5, AT4G39320, AT4G39020, LPP4, AT3G62730, AT1G76550, MYB42, GLB1, AT1G77010, AT1G24000, AT4G28300, AT1G71000, AT4G18850, AT1G05894, EDS5, AT5G54890, AT1G15600,
AT4G13960, FRS8, AT4G39140, AT5G09480, AT5G47690, AT5G60710, AT5G65750, CP12-2, AT3G02390, MIR835, IMPA-7, AT3G47543, AT5G59020, HTH, AT-HSFA7B, CSLA02, AGL83, GUS2, AT4G39952, AT3G57340, CYP96A4, AT1G19485, BAM7, CK1, AT5G07571,
CESA4, AT5G37485, AT3G14560, AT2G47500, AT5G60310, CYS2, cwINV4, AT1G12570, GXM3, AT4G28030, AT5G61520, AT4G27880, AT3G42150, AT3G48860, AT5G42830, AT2G30350, VAP27-1, IOS1, AT5G26749, SFR2, AT1G72590, CYP81H1, AT5G47700, AT5G03560, AT5G65620,
AT2G46220, AT5G56770, AT5G55720, AT2G39860, AT1G71360, AT5G24000, AT5G64980, GA2OX6, MIR828, AT1G77700, UGT73B2, AT3G10770, AT2G45040, AT4G38780, AT1G80540, AT1G08050, AT3G01310, AT5G01849, PSF2, AT1G66810, ACR11, ATCRT1, AT5G14090, AT1G58070, AT1G32280,
AT5G03970, CPK32, AT1G53200, AT3G05400, MYB70, AT1G53360, AT5G11020, AT5G47360, AT5G18260, AT2G18720, AT1G72810, AT2G42060, AT3G49440, AT4G01260, CESA9, FLA7, AT2G13422, AT1G76600, AT4G17975, AT4G26220, ABCG18, AT2G01010, AT5G56670, AT4G30845, AT1G77280,
AT5G35480, RUS6, AT5G05640, AT5G59940, AT4G10080, AT3G57830, AT5G61530, AT5G60000, AT5G55620, AT1G32780, AT5G52550, AT4G34800, cICDH, AT1G08790, FACE2, DML2, AT1G68440, SETH5, AT4G22305, ADH1, AT3G52955, AT1G33265, AT5G57410, PP2-A4, AT4G18970,
RLP35, CYP705A22, GLX2-5, UGT85A2, AT1G15120, AT1G09410, AT3G07750, AT5G26060, AT5G37430, emb1427, AT2G37585, SDR2, AT4G32330, AT1G57906, SNL6, AT4G01270, AT3G48390, ARF3, G18F, AT1G26796, AT1G29370, AT4G13100, AT4G36510, AT1G22440, ZFWD1,
RABA6a, AT5G19880, UBC34, AT3G63380, AT2G34100, SAL1, G3Pp1, AT5G09655, AT5G37540, AT3G62650, AT3G53600, AT3G03773, AT1G56060, AT2G35120, AT5G61660, RPT2b, AT4G05340, TCH4, AT5G40070, DFL2, AT2G31040, PDK1, AT3G45080, LSMT-L, AT2G21210,
KCS19, VGDH2, WRKY27, AT4G21060, AT5G41685, RABA5a, TOC75-IV, AT4G11911, AT1G28400, AT3G54240, PYD1, AT3G16880, AT1G05330, AT2G17680, EMB1444, MAC3B, AT5G01850, AT5G58030, AT5G42860, EXL7, AT3G58320, ABCE1, AT3G60560, AT1G47350, AT5G47530,
GGT3, FKD1, DPB, SRO1, PSAD-1, AT5G51390, AT4G24840, VAD1, AT4G35210, AT5G63290, NRT1.8, AT5G42700, EIF4A-2, AT2G18890, AT4G22110, AT1G09500, AT3G03140, PSK6, AT1G74990, CCoAOMT1, AT1G31370, AT4G36230, AT5G24430, AT1G14550, AT1G17960,
AT4G26390, AT1G29530, NAC058, AT1G73325, AT1G03660, AT1G52860, AT3G22800, AT5G64572, RABG3B, AT5G02450, AT2G34380, AT5G56365, SHM1, AT4G00520, AT1G51130, AT1G52415, AT3G46658, AT2G38580, AT5G58620, UGT74B1, AT1G16800, NRPB11, AGO6, UBP18, CP12-3,
AT2G35945, STY8, AT3G18870, emb2742, LHCB5, PHV, AMS, STH, AT1G48160, ABCG4, CYP96A13, KCS13, AT4G25600, EXPA20, AT1G21400, AT1G01710, AT4G27020, AT2G44710, AT2G40008, AT5G23820, AT1G48570, NAC074, BZIP17, AT1G66650, AT4G39810,
AT59, AT1G55475, MYB33, AT1G75580, AT3G44450, AT3G54085, AT4G28290, AT3G18120, PEX1, AT1G48953, AT3G49560, AT1G65230, NTT1, AT5G39230, AT3G61670, AT2G31820, FAR6, JMJ18, AT3G20220, AT1G23180, RALFL32, AT2G38030, AT2G44735, MPK11, AT4G36105,
TRM31, AT5G19240, AT4G20820, AT4G31450, AT3G57710, AT5G49920, AT1G72175, SAUR63, AT5G52190, AT3G07940, SAP130a, AT3G01705, TRX1, AT2G38950, AT5G36925, AT4G39130, AT2G18600, AT4G11175, AT4G33565, AT1G69420, PERK14, AT5G55210, AT5G08720, PSAT, AT2G46910,
AT1G14040, AT4G27875, AT5G41612, AT3G05600, XXT5, AT5G60335, AT4G03220, CIPK21, SUT4, AT1G21475, AT5G54067, AT5G43190, AT3G05050, FRO8, FEY, AT3G43291, AT2G20362, AT1G47900, GSL8, COX19-2, XW6, AT1G06002, BOU, TAFII21, AT1G29270,
AT1G14910, AT3G05150, AT1G75600, AT3G46410, AT3G11490, AT2G42150, AT1G75570, AT5G37840, AT5G26731, RS40, AT5G07940, AT4G34910, AT1G52630, PHO1;H1, RSW10, AT5G57760, AT1G06149, AT3G02670, AT4G21640, AT2G41710, PnsL3, AT2G24880, AT3G06620, SNL4, FACT,
AT1G74570, EMB175, SKP2B, AT4G34550, VAMP726, AT2G20921, AT5G50990, PNT1, AT5G19760, MTM1, AT2G35040, AT3G51510, RALFL31, PHB5, AT1G78750, J20, AT3G53220, EIF4G, GSTF10, RHS8, SCC3, PRORP1, AT2G33420, AT2G19350, AT5G17930,
AT1G04200, AT3G06390, PTI1-4, AT5G38950, AT5G41850, AT5G56050, AT3G26070, RDM1, ST2B, AT3G01830, AT1G11690, AT1G06010, KCS16, AT2G39110, AT3G08890, PPOX, AT4G16610, MYB3, AT1G01500, ZFP6, AT1G47970, SNOR37-2, AT3G45700, AT2G41550, SIR,
EIF3B-2, AT2G41730, XRN4, AT4G23103, PA200, KUP11, AT1G58390, AT2G04520, LDL2, LBD29, AT1G22470, AT4G20390, AT2G34970, EMB2765, SWI3B, CAT5, AT1G56700, AT5G10210, AT2G47670, EB1B, AT4G40045, AT2G34510, AT3G58830, AT3G10320, AT2G29710,
AT3G29797, DRM1, AT5G58200, AT3G28220, AT4G35240, EC1.3, AT5G52965, CAC3, AT1G60770, UPM1, ADT5, AT2G44070, AT4G01730, AT5G02021, AT5G65575, PAP29, AT5G65400, AT3G58600, LCR14, DJ1F, AT1G66060, MGP1, RWP1, AT1G05310, AT1G52140,
AT3G50030, ACA7, AT2G28060, AT5G19440, GAUT11, AT2G04900, AT3G17920, AT2G41440, AT4G09880, AT3G05858, AT1G19190, PIP5K1, ROP1, AT1G04770, ETFBETA, WRKY65, AT4G09965, FMO GS-OX1, AT1G44940, AT3G45620, AT5G11570, ACO2, ATRAD17, AT1G21470, FLA16,
AT4G17280, AT5G60400, AT2G36440, FLA20, AT1G77855, CAM5, AT4G03820, APX5, AT5G27967, AT1G66190, AT2G39500, AT2G33360, AT4G14100, XCP2, MAPR3, AT1G72420, AT2G17972, PIL2, AT5G17820, AT4G12870, AT1G04320, FADA, CcdA, CPISCA, AT3G50685,
CARAB-AK-LYS, AT1G75460, AT3G50340, AT1G66820, AT5G49800, AT5G16640, AT5G20290, ATG8B, AT2G03110, AT5G62210, LUG, ILL6, AT1G66530, AT1G17970, AT1G09130, AT3G43750, RPA, AT4G02160, ASG1, EMB2369, JAZ6, AT5G65540, QWRF4, AT4G35270, AT2G44330,
AT1G23610, AT5G22280, ARFA1F, AT1G54355, DET1, MSS1, HDG3, AT5G44360, MIR167b, AT2G05632, AT4G29030, AT2G30190, AT5G60060, AT4G21910, AT2G31210, RTFL15, UGT73B4, AT1G11020, AT3G23145, AT3G19650, AT3G10120, AT2G45750, AT4G18660, AT1G77270, AT1G17300,
TBL43, OLEO3, AT2G01240, AT3G45490, PARP2, AT3G49450, PRA1.B4, AT3G08570, UMAMIT22, AT3G51670, ATR2, AT1G07520, MYB89, AT2G15580, AT5G45470, AT4G31050, AT3G13820, AT3G22560, AT1G65570, TOM1, SERAT2;2, CYP705A1, AT4G01740, CYP86A4, MEE25,
ATERDJ3B, DHAR3, ABCA8, MLO15, AT1G70130, FRS4, AT1G59790, SS2, AT5G48020, AT2G40120, AUR2, AT4G10030, AT5G19920, AT5G48320, NFU4, NDT1, AT1G25530, FRO2, AT1G70150, AT1G65270, AT4G28405, AT1G12845, AT4G08170, AT5G11970, KEA4,
ATCES1, AT2G25590, AT1G22700, AT4G26980, AT4G37440, AT5G01595, AT3G01620, AT4G38040, AT3G13335, AT3G46750, HVA22D, AT2G18310, ARR3, AT3G17500, AT5G49060, AT5G19830, KNAT7, AT5G20500, XIK, AT4G18000, AT2G20970, ATPXG2, GRP5, BRI1, AT4G02655,
AT1G07120, AT1G19340, OVA2, AT5G25640, ALPHA-VPE, THI2.1, SERAT2;1, AT2G14692, AT4G35850, AT4G33910, AT4G31070, SAUR68, AT1G68110, AT1G22180, AT2G13125, AT3G15010, AT1G13350, WIP4, AT4G13495, DGK6, AT3G05320, AT3G17130, FHL, IAGLU, AT1G48390,
CPL2, AT2G32415, PHO2, LOX1, AT4G22940, AT1G68200, AT2G38600, AT1G74730, AT1G05270, AT1G29700, AT3G19320, AT3G05670, PUP3, NPQ1, AT4G19645, RR19, AT1G80520, SWAP70, AT1G64870, Pol{lambda}, AT5G27890, AT2G21110, AT1G28250, AT2G34250, AT5G19230,
ATPMEPCRD, AT3G55060, AT1G30475, AT5G27120, AT1G16860, HOG1, XTH12, AT4G40020, AT5G23340, AT2G40270, CHX19, iqd32, AT5G62570, AT1G29430, AT4G25030, AT2G04220, AT4G23910, AT4G15630, AT1G30300, CASP4, AT1G67700, TOM40, AT1G20290, 4CL1, TPS14,
FTSH11, AT5G54830, AT2G31215, LOG5, MKP2, CYP79A3P, MES19, AT1G58230, AT5G09270, AT5G40270, AT3G61260, AT1G75530, AT1G65720, AT5G44380, GTB1, AT2G01600, CBL3, AT1G43171, AT5G07135, TT16, AT1G16510, AT5G59055, GPK1, PYL1, FRO3,
AT4G13450, AT1G65120, AT1G18320, TOPP6, AT3G17800, AT1G76960, AT3G52240, SD2-5, SESA1, CPK16, PUP6, SHM3, AT1G35880, AT3G28720, GLP5, DUF6, AT1G10610, TOM20-2, AGP11, AT5G16030, SHS1, AT5G03430, AT3G63445, HB52, AT1G56310,
AT4G10510, AT1G60783, AT2G22880, PDIL5-1, AT2G38830, KCS9, AT2G37500, MAPKKK7, AT3G12900, AT1G15200, RALF1, AT4G04750, FLR1, AT3G10980, AT4G16960, AT1G23074, AT2G21630, AT3G04160, OLEO4, AT5G66230, PGM, AT2G44230, AT1G29710, AT5G43930, AT4G19720,
AT2G42190, AT3G63233, AT2G47380, MYB39, AT5G14035, AT2G38823, AT4G26990, AT4G10800, AT3G29630, AT1G31040, AT1G56150, DL1E, AT2G19710, AT3G47050, GATL7, RPD1, IQD25, SEP2, SLAH1, AT4G31200, PSAD-2, GUT2, AT1G77620, AT3G48510, OPR2,
PRORP2, AT1G32172, AT5G17110, AT5G24810, CPK28, MPK10, BOB1, AT2G38900, EMB2654, AT4G25660, AT3G22430, EXPA18, AT4G08395, KCS12, AT4G16360, SMT2, AT2G22370, AT5G63700, AT1G74130, AT1G22630, AT4G15120, AT2G43780, AT3G12880, AT5G67130, CYP706A1,
GSTU28, AT1G06000, AT3G22720, AT5G46417, SDG35, AT4G26790, DCP5-L, AT1G50270, BGLU45, AT4G16090, AT3G14830, AT5G54580, AT5G53451, MSH4, AT2G22942, AT4G39230, PDE345, AT5G44530, AT3G46280, AT2G43420, AT2G19290, AT1G77060, FIB1, ERG28, AT5G47550,
AT2G18370, AT1G55210, AT4G27852, AT5G38160, AT4G26040, PDF1.2c, MEMB11, AT5G11650, MIR391, AT5G66330, PER4, AT4G18425, AT4G17390, MIR171c, AT3G10780, AT2G30150, POK1, AT3G25640, PMSR2, PMEPCRF, AT3G09160, UND, AT2G41473, MIR156c, BXL1,
AT3G26700, PUB39, HSF4, AT2G05320, LCR15, BLH5, CKL6, AT1G09880, AT3G26440, BIN4, AT3G25410, AT5G54240, BUB3.1, CDKD1;1, APX1, AT1G44970, AT3G46300, AT1G18170, AT4G14096, AT5G09880, AT3G10116, AT5G14120, AT3G62080, AT1G30800, AT1G20015,
CHR38, XTH2, AT1G66310, AT5G58210, AT5G53635, AT4G33120, AT1G18430, AT3G50200, AT3G05080, AT5G37620, ZIP3, PAP27, AT2G14870, AT1G59910, MEF21, EMB2762, AT3G58210, AT4G25930, AT5G37474, AT1G21340, MAMI, ROC5, AT5G15880, PDE337, AGL49,
AT3G61690, AT5G27370, SVB, AT1G80220, SWEET1, AT1G79290, AT3G22121, AT3G44370, BEN1, KAB1, AT1G06240, AGL21, AT1G26500, AT3G06170, AT4G00234, RAC6, AT1G54530, AT1G11330, RHA1, AT1G02040, AT1G02210, DUF7, AT3G29040, AT2G42780, AT5G63710,
MLP423, PDIL2-3, USP, AT1G25510, FLA9, AT1G64600, AT5G55950, AT3G24420, AT2G35920, AT1G21540, HSFA9, AT1G28600, AT1G52100, AT3G13340, IAA28, PMI1, AT2G26100, AT2G34350, AT1G72500, AT5G63280, CNX3, AT2G36881, HDA9, HIT1, AT2G30600,
ATMS1, AT4G08868, AT1G32630, AT1G80780, AT5G05790, AT1G72290, LSH7, AT3G06105, AT3G04440, AT4G17830, AT3G56480, AT2G42230, AT1G06340, AT3G23840, AT5G08565, AT4G39930, AT5G42840, ALA2, HSP17.6A, AT3G15578, AT2G31670, AT2G38500, JAR1, AT1G22980, TBL7,
AT3G49650, ROC4, AT2G47440, AT1G16480, AT2G40820, AT5G46770, AT4G01290, AT5G50270, HEXO2, AT1G67148, MYB6, MES15, CYP705A8, IPMI2, WRKY68, AT1G49210, AIP3, AT5G01225, AT2G24030, AT1G23710, AT5G23830, LEA, FRS7, AT5G51890, FAR1,
AT5G50010, RGF6, UBQ9, EDA41, AT1G10100, AT5G59105, MES13, GEM, AT4G21620, NAC071, ABCB28, AT5G08560, AT2G39690, DRL1, PD1, ABCB7, SFGH, AT1G16000, RNR2A, AT5G06190, AT1G08040, AT3G50120, AT5G35290, MTPB1, RLP12,
AT1G74750, AT5G57670, AT3G32896, AT2G29628, SRO3, AT4G37480, AGL91, CHX21, AT3G24850, PRA1.A3, STO, AGP7, AT4G22235, GAUT7, AT1G75295, RLP36, SOX, AT3G48940, AT5G64500, AT4G11340, CW9, HHP3, BZIP27, AT3G24840, AT2G24310,
AT1G74250, OASA1, AT1G33290, MEF1, AT3G09980, AT5G23760, BAT5, AT3G47580, UMAMIT4, APG1, AT4G31210, AT3G44220, NIT1, MYC2, HPR, AT4G26130, AT1G06630, ZFN1, HB27, AT3G15450, AT1G10350, SWEET4, GLP4, AT1G13920, WOX14,
AT5G52810, AT5G63940, PUP8, AT2G32110, AT2G31790, FdC1, AT4G28088, AIRP2, WRKY62, CSLE1, AT5G44400, ADT6, AT4G02090, AT3G21371, AT5G22090, AT1G11230, AT2G43720, AT4G25692, RAV2, AT1G33930, AT1G67880, AT2G41170, AT3G51270, PTAC18, AT1G72240,
AT5G40500, AT1G48060, AT4G26380, AT5G37490, AT1G19660, AT1G56230, AT5G59770, AT5G58160, EDA4, AT1G01115, C4H, AT1G20816, AT4G12545, AT4G16450, AT3G28216, AT1G35365, HL, AT2G18917, AT5G50830, AT1G03515, AT2G05635, AT2G02960, AT1G66553, AT2G42310, AT5G14360,
AT5G47540, AT5G58400, AT5G40040, TBL39, AT1G53410, CYP705A6, AT5G46810, PAL2, WRKY71, MFDX2, AT2G38646, SR1, AT1G06923, AT3G15440, LYK5, AT4G03811, AT3G11560, ABCG32, AT5G16920, AT3G58700, EXLA3, AT1G25472, AT2G25360, AT3G10590, AT4G32272,
AGO1, AT4G12530, AT1G68660, AT2G22900, AT5G01880, AT3G01322, AT5G66240, FTM1, AT2G43160, AT4G35025, AT2G42388, AT4G20040, MLS, AT2G15300, SBTI1.1, AT1G12650, AT5G60730, AT1G11070, AT5G52620, AT1G21140, AT3G05990, ARF1, TIC21, SEC3A, AT5G11960,
IPK1, RLK1, AT4G02760, AT2G01070, DOT1, SKIP, AT1G14170, AT2G42020, AT5G06940, AT1G60680, AT4G33420, AT1G42120, AT2G36860, AT5G63070, AGP19, AT4G04480, AT1G80360, ARA-2, AT2G43180, AT1G31380, AT1G33430, AT3G41768, KIPK, AT3G01710, AT2G36510,
AT4G01355, ACA8, AT2G39020, AT4G39630, GolS10, AT2G21570, AT1G63140, AT1G36675, AT1G64460, QQT1, GAE5, AT1G53190, AT1G55535, TPR14, BSK6, AT4G11355, AT5G03000, AT5G62030, AT1G72230, MAP70-4, AT5G35100, AT5G09630, CCR1, AT4G28450, AT5G26730,
AT3G13680, PRK, UMAMIT34, AT2G47530, UGT88A1, AT3G28750, AT3G21470, ABI2, B ALPHA, PPCK2, AT1G75180, AT4G32390, U6acat, AT2G21200, AT3G07730, AT1G04810, RIP5, OBF5, AT1G79010, ATCAD4, AT2G19000, AT5G58280, U2.4, AT2G20400, OTP70,
AT2G43220, ZML2, NFD4, AT4G17453, CUL3, AT5G24010, AGO7, AT5G55510, SULA, AT4G37820, AT3G60286, AT2G40802, PPD1, AT1G80450, AT5G56260, AT3G56600, SUB, AT5G14410, AT3G13228, AT1G77500, AT3G60270, AT1G06550, PFD3, ATCSA-1, AT4G16970,
AT4G27745, AT3G07290, AT2G27270, AT2G34310, CHL-CPN10, AT1G26815, AT3G29330, POR, TIM, OFP17, BIR6, AT3G28040, AT5G26070, CSR1, AT2G01780, AT1G75160, AT3G10840, AT1G64910, AT5G66250, UBA 2, UBQ10, AT3G42728, AT2G46490, ICK1, CASP2,
AT5G53930, TIR, AT5G17160, AT5G60010, MYB111, AT1G48980, AT4G02360, AT4G23540, AT3G45580, PRP4, AT4G38690, AT5G14602, STT3B, AT5G52940, AT4G05040, AT5G66010, KPL, CHX25, UMAMIT36, HSD6, PTAC7, AT1G06500, CLPB4, AT5G07400, AT2G33705,
AT1G76170, AT1G24010, BGLU46, RPT3, AT1G70570, AT5G10525, ETC1, MIR157c, AT2G46120, KAT5, AT5G66535, AT2G32210, AT5G18005, GDU2, AT3G59610, AT1G05562, AT3G53360, TT4, ROPGEF4, AT5G18140, ASF1B, BHLH100, CSLA11, HAK5, AT2G39440,
TLP1, AT1G67180, RCI2B, SD1-13, AT3G57280, AT3G06240, HAT2, NHX3, AER, AT3G17845, GATL6, YLMG1-2, AT1G07870, AT3G18580, SDS, AT3G17400, DGL1, LCR7, AT5G42655, TXND9, CRK31, AT1G26515, AT1G73320, SMO2-1, AT5G04310,
AT1G47540, AGP9, CER9, AT1G06560, AT5G24640, AT1G02150, ATN1, AT3G24190, TIC110, AT4G19570, AT5G01015, VSP1, cPT5, AT5G55220, NF-YC5, AT3G11320, MAP1C, AL2, ARV2, AT4G36440, NPC4, RD19, AT5G52850, MIPS1, AT5G40000,
UVR8, AT2G17630, CAB3, MTHFR1, AT1G05170, SIP1A, AT3G62040, AT5G13520, EMB1075, AT2G24545, SIS, AT3G22000, AtHB23, MLP168, AT1G03510, AT5G42310, AT3G03030, AT4G10370, LRP1, CYP77A9, AT5G10770, AT3G21410, AT3G53890, HSP60, PYR4,
J8, ACLA-2, AT5G07140, GPX2, NHD1, HTA12, AT1G57850, AT1G21530, AT3G04780, AT2G44390, RAN4, STE14A, VAMP714, bZIP48, AT5G02870, NIMIN-3, AT1G28070, AT4G26580, AT4G36860, AT5G39020, SMT3, AT3G18500, ALDH2B7, AT1G35333, AT2G29020,
AT2G18770, AT3G49510, G6PD3, AK-LYS1, AT3G56350, IRX12, AT2G35810, AT4G36648, AT5G01780, AT2G38544, AT2G12475, AT4G14650, AT4G21865, AT2G19893, AT1G02410, AT5G66710, CYCD4;2, AT3G21690, AT2G16890, LBD38, SURF1, GPAT7, PKp3, AT2G44130, AT5G57080,
AT5G37690, EMB2421, AT5G10410, AT2G48160, JAZ8, AT3G07710, AT5G53380, AT5G17010, AT4G01990, AT1G15405, AT3G48880, NPC5, AT4G32378, AOX1C, AT4G38710, IRX9, PLDBETA1, ECI1, AT1G50730, AAE13, AT2G43440, AT4G34215, GRP20, AT5G23890, AT5G46115,
DHNAT1, EMB1080, AT2G26200, AT2G43320, AT5G66500, AT2G21360, CRF6, AT3G50350, AT4G38520, AT3G44850, AT4G35080, AT1G18265, AT4G39470, HMA1, AT3G05470, MIR839, NGA3, AT4G32785, AT4G19150, AT5G22780, ABCI11, AT2G34110, AT1G63560, AT5G23520, AT3G50682,
AT3G17675, LPA66, AGO9, AT2G01800, AT1G69330, AT4G10613, AT2G22760, ACLA-1, ECHID, MLP34, AT5G24820, CYP86C1, AT1G26797, AT5G04060, AT2G46850, AT1G22290, YUC8, AT1G58310, arpc2b, AT1G80530, PIFI, PCME, AT1G68850, AT4G16855, CYP77A6,
ABA4, CPC, ARF17, AT1G66780, AT1G26650, DTX35, AT5G37350, AT5G25320, AT1G80000, TUB3, AT2G36570, AT5G47260, LCR1, MIR395d, MS2, MIR164b, BT4, SAMDC, SIP1;2, ATX2, YLS5, MES16, BLI, UGT85A5, GPX3,
AT1G66460, AT3G20200, AT5G17850, PEPR1, AT1G33710, PIP2;5, AT5G50420, XEG113, KCS14, BGLU41, AT5G51680, AT5G56810, AT5G26600, AT1G23040, AT4G28330, AT3G47000, AT3G14910, LBO1, AT3G22022, XPL1, AT5G43745, HSP17.4, AT5G08440, AT2G43390, RECQSIM,
EXPA21, EML1, CSTF64, AT1G72510, AHP3, AT5G50000, CYP721A1, AT5G46200, MIR319b, AT5G10980, AT1G29180, GSH2, AT1G09245, CYP86A7, AT1G24320, AT2G45180, AT2G14289, A/N-InvB, AT4G32970, EXO70H8, AT4G11410, DRH1, IAA19, AT1G50620, AT5G50011,
Cand6, AT3G47550, SUB1, AT4G03440, CASP3, AT2G32280, PRN, AT1G68070, AT4G22240, MPS1, AT3G04220, ABCG19, AT1G01448, AT3G51180, AT4G39970, PBRP, AT1G16858, AT5G47250, AT5G35375, AT1G64610, UVH6, RUP1, AT1G69360, AT4G18810, AT4G25580,
APT4, AT1G01840, AT5G28520, AT4G26860, AT5G19670, DDL, OEP37, AT1G19130, AT5G27889, UCP2, GolS5, ATCSLB05, ACS9, ACI1, AT5G60590, AT4G09649, UNE18, AT1G20065, FOLK, AT5G67455, AT2G46250, AGP22, AT5G65530, SKIP3, AT5G10920,
AT5G63270, AT5G46420, AT4G32140, BAG6, NAC096, AT5G55055, AT4G38215, AT4G39925, AT5G13970, AT1G24430, AT1G71015, PK1, FRS1, AT4G18280, WTF9, CB5-C, AT5G61300, AT4G27870, AT5G11980, AT4G22310, AT1G14950, AT4G16330, AT5G45113, LTPG2, XTH20,
AT4G39840, FOP1, AT4G16080, AT3G15750, AT1G77220, AT5G16740, AT3G14250, PAH1, EMB2788, AT1G76070, AT1G69150, APS2, AT5G13400, AT4G24920, AT5G51910, AT1G10810, ZF2, WNK4, AT2G29210, AT4G37520, AT3G06840, AT2G22905, SAC3C, AT3G61980, WNK2,
ABCG26, AT2G31005, AT2G41451, AT3G60340, bZIP52, PLA2-ALPHA, AT1G29357, AT2G36300, AT1G20770, ALKBH2, AT5G05795, 5PTASE11, AT1G53801, AT5G39330, AT3G22160, AT5G39570, AT1G21420, AT2G22241, AT1G45010, GLP10, AT3G18450, AT1G75650, CIB1, AT1G80290, AT2G33640,
AT3G51930, MTHFR2, ASA1, MIOX1, CW7, ENODL14, AT1G01080, FMO GS-OX5, AT2G31110, AT4G29020, XTH33, AT5G20550, NAC014, PME44, AT1G23500, AT2G27260, SCPL13, AT5G15180, AT2G45403, AT4G27250, AT4G33865, PBCP, AT1G63550, AT5G37940, CYP77B1,
AT5G51530, AT4G06599, AT2G21100, AT2G32430, AT4G34540, AT3G49601, XIF, AT2G38365, AT3G20966, PDLP7, AT4G19470, AT2G01175, EXO70H7, AT4G29980, AT1G58007, AT5G25550, MBP2, PTAC9, AT3G18900, AT4G34920, CCT2, ENT1, AT5G02280, AT4G03405, AT4G16835,
AT2G42990, BG1, bZIP42, LSU3, AT4G23500, LPPbeta, COBL1, AT5G43245, AT1G08180, AT5G57580, AT3G15860, AAE18, AT1G31310, AT1G75370, AT2G41415, AT3G26950, AT5G13900, CIB5, PIP1B, AT5G03010, AT1G49990, AT3G15770, AT2G42980, AT1G23690, AT1G21440,
AT5G61670, AT1G31935, PUX5, AT2G04400, AT4G24810, AT2G01510, AT2G40400, AT3G19630, SHN1, MRH6, AT5G38020, AT1G50510, AT5G50012, AT4G11393, RHL41, CB5-D, AT2G23690, GATL5, AT5G51770, VTC5, ATSPO11-1, AT3G06035, AT4G10815, LPLAT1, RGLG3,
AT3G01435, AT1G50180, THA1, AT1G18760, nPAP, AT2G19660, AT5G60240, EER5, EDA9, LAX3, FLA1, AT5G38910, AT5G49050, AT2G37200, AT3G23570, NET1B, MIR167d, RWA3, AT1G47940, SAM1, MIF2, TTG2, AT1G12244, MYB79, AT1G06700,
AT2G07687, CLPS5, SEC61 BETA, bZIP6, IIL1, AT3G25660, AT1G44030, AT1G08950, AT3G01961, DPA4, LPPgamma, AT4G19420, AT4G36945, RGL1, AT5G60090, AT3G20015, AT3G41762, AT1G28610, AT1G11440, UGD2, AT5G19257, LSD1, AT1G33350, AT5G08270, AT5G02090,
AT2G19385, AT1G11370, SK6, GPAT5, AT3G57790, AT5G01010, AT1G15165, AT1G30660, ACLB-1, AT2G44660, AT5G08500, AT1G30130, AT1G80745, WRKY46, PAG1, AT1G04140, CER4, AT5G17610, AT5G48335, AT3G61947, AT1G68680, AT5G09500, AT1G68670, ABCG2, AT5G62370,
scpl48, NAC053, AT1G15002, AT2G34190, PP2-B5, AT2G40113, AT1G15140, AT5G06970, CPK7, AT3G58930, UGT74D1, AT1G02540, AT1G03590, AT3G62735, AGY1, AT4G32120, AT1G31490, AT5G47710, SP1L5, SAC8, KCS2, TPD1, AT4G07965, AT1G02060, JAL34,
SEC5B, AT5G66860, FAD3, AT5G40710, AT2G20870, AT3G15920, RRA3, MPK1, CPK34, AT1G78480, AT5G45700, EXO70A2, AT2G33175, AT1G63295, AT5G23920, AT3G06640, ZDS, RLP3, AT5G23180, GGP3, AT2G43590, ABCG37, AT3G18215, AT4G18580, AT5G41590,
AT5G61835, AT1G48280, CSA1, AT1G18270, CPI1, RBL1, AT3G46950, PBP1, PP2-A12, AT2G17210, PDS3, HSP23.6-MITO, AT3G44810, ATG12A, TSK, RTFL7, DFR, MEE22, UNE7, AT4G14190, AT3G13590, AT3G23320, AT5G54000, RDUF1, AT2G33051,
AT4G31620, AT5G50180, IAA15, AT1G74050, AT2G24320, AO1, AT1G26370, MGT7, AT3G51400, AT3G05730, AT3G24030, AT3G50810, AT1G22540, AT3G12540, AT4G20006, LTP6, KEG, AT3G20690, SAM-2, PMH2, AT4G23590, AT5G16680, AT5G07600, AT1G18720, AT5G20200,
AT1G30455, AT3G50420, SAUR19, AT3G62380, AT5G23840, AT2G24460, CYP711A1, AT3G51230, AT1G74060, AT3G29034, AT1G28590, SDG40, GulLO5, PHOS32, AT3G05560, AT1G80940, MIR777, ATG8F, UGE1, AT2G01023, LCR4, AT4G22440, AT3G13510, SWEET13, AtMT4a
